Organism: Homo sapiens
Source: Harmonizome dataset TargetScan Predicted Nonconserved microRNA Targets
Set type: microRNA
Association: target gene-microRNA associations predicted using nonconserved miRNA seed sequences
Measurement: association by computational motif search

Genes (396):
ITGA1, CMTR2, ASZ1, PTK2, MID1, TCHHL1, LARS1, NMI, SLU7, LYST, ZFYVE1, MAGEB16, MRPL9, TATDN3, MBNL3, MBD2, TMEM47, ASCC3, HTR4, ESYT3, SLC18A2, SUCLG2, CADM2, MSTN, PSMD5,
KPNA5, PTPRO, SLC8A1, NELL1, NOL10, NPHS2, ATP1A1, C2CD4B, ABCA3, ZBED11, PRM1, TOP2A, AMOTL2, SLC39A14, ABI2, GK5, TMEM11, KRTAP11-1, PSMB2, C1QTNF9, PI4KB, RIPK1, VAT1L, LGALS12, PRKCB,
ITGAV, PGLYRP4, HEY2, CDADC1, PLEKHM2, WFDC5, MPP2, SOHLH2, RFPL1, CLPB, PCF11, CES4A, COL22A1, ZBED1, NIPSNAP1, PLEKHB1, ZNF561, CHN2, FOXRED2, LRAT, POLR2L, SMAP1, DGAT2L6, KIT, GDPD4,
COL9A1, PTGDR2, CCDC169-SOHLH2, PTPRH, TMEM214, ADGRE5, BRCC3, DAB2, RAG1, RBMX2, VWA5B1, PCLO, RFPL3, ABTB3, ARHGDIA, ELF4, ST6GALNAC3, NUDT21, TACR1, ORC4, GRIPAP1, FNDC7, DRICH1, ZFY, NSF,
PRDM1, ZNF317, KRTAP5-2, THAP9, XYLB, MISP, CABP7, ARHGAP25, BRD4, EXTL2, B9D2, FCHSD1, ERMAP, ARHGAP20, WNT2, LCN1, MEIS2, TENM2, CD27, CAMTA1, RANGAP1, CFAP74, ASB13, TMEM106C, OR11A1,
LRRC1, RBMS3, GPC4, ARHGEF11, BCAM, PAIP2B, MICU1, NUTM2G, EPHA3, GFRA4, PGAP2, SYNJ2, PI16, FBXO34, RBBP9, USP51, PKP2, VASH2, MS4A2, KCNE3, ZNF562, PDE8A, TET1, RBBP8NL, DCLRE1B,
IGF2BP2, NELFB, EIF2B5, KLHL14, SFSWAP, KRTAP9-4, AKR1D1, ZNF384, NUTM2D, KBTBD7, IGSF10, NEB, VWA2, NLE1, RIBC1, NKX2-1, CYCS, SMURF2, CDC42, LMAN2L, CBFB, ZFP62, SIAH3, YOD1, FAM162B,
PTPN7, ERCC6L2, G6PC1, MID2, ANAPC7, USF3, PHAF1, KCNAB2, PDE3B, SH3GLB1, TRIM34, LDB2, DNAJC13, CNIH1, DGCR2, KRT85, LRRC59, NEFL, HDAC8, ZDHHC3, KRTAP9-8, KRTAP9-2, TRIM6-TRIM34, TERT, AK3,
SH3BP4, SLC35E3, MRPL43, ATG13, SPRR1A, ZFP90, ENDOD1, UPK2, PCDH7, ABHD4, B3GALT5, NUP98, RAB23, MRPL10, NSMCE1, GLUL, COLEC12, GSTA2, LRRC7, C6, C14orf180, CCND1, GSTA1, STEAP4, DNAJB9,
RALB, ZNF865, TNFAIP3, POLE3, SERPINB13, BMP8B, SLC22A12, KIF20B, AP3D1, CSMD3, RFTN1, CEP128, N4BP2L1, CD101, KRTAP9-3, RNF111, SLC1A3, CPTP, SMG6, HSPA1L, MTCL2, ZBTB3, FKBP4, TRIM27, OPRM1,
ZNF93, ZNF680, POLR1B, RBBP5, ZSCAN22, ZNF813, YPEL2, QRSL1, FAM169BP, PAG1, RSAD2, MKRN1, SET, BPIFA3, SUDS3, BEAN1, PLEKHF2, USP24, GPX6, DAGLB, POU4F1, RASAL2, HNRNPA2B1, MYCBP, RPTN,
SEL1L2, KRTDAP, KLK13, PAX4, ANGPTL2, ANKRD13C, ALDH5A1, ARHGEF6, TTC33, ALPG, ASPH, IPO8, RPL32, FOXP2, ZFYVE26, TOMM20, SH3GL2, ST8SIA4, RBL1, OPCML, TOX4, TCF20, RALGPS2, CFAP97D1, GRIP1,
FAM177B, SEC16A, ADAMTS16, EIF1AX, NSFL1C, TNFRSF9, TSTD2, SFTPA1, LEPR, DARS2, GOLGA2, MBNL2, PWWP2A, H2AZ2, TENM4, SLC19A2, RBPJ, CAAP1, MND1, GBP3, DBNDD2, NIPAL3, CD151, TBX19, NET1,
TXNDC16, KRTAP4-1, SFR1, FLRT3, CRHBP, KIF6, BICC1, VWA8, DRAM1, ZFAT, EVC, C6orf62, LAT, EPS15, UBAP2L, H3-3A, CHRM5, SHANK2, FHIT, NUCKS1, CLOCK, DPP3, XKR4, GTF2I, LRRC3B,
SH3D19, C17orf58, UBXN10, WDR5B, KRT6B, VPS45, TOMM70, NRP2, CARD10, ASB14, LRFN5, ATPAF1, NME1, ZNF841, CLDN2, MSI1, HSPB6, TBX6, MCAM, CFAP107, CALU, AFAP1L2, CAPZA1, TSPAN18, DYNLL1,
ROBO4, FRMD1, AARS2, GSDMB, PDK3, WDR11, GLS2, TRIM48, P2RY14, TSFM, FOXL2NB, MINPP1, ZNF615, CD59, SPINT4, ZNF773, SLC15A2, TLK2, TMEM144, LTA, NOM1

Set: hsa-miR-1193
Link: http://www.targetscan.org/cgi-bin/targetscan/vert_70/targetscan.cgi?mirg=hsa-miR-1193
